# MP_DECREASED_LARGE_UNSTAINED_CELL_NUMBER

Organism: Mus musculus
Source: MSigDB 2026.2.Mm, Mammalian Phenotype Ontology

decreased number of larger than normal cells which are unstained using routine blood count methodologies; large unstained cells (LUC) are larger than normal lymphocytes, and may be atypical lymphocytes, myeloperoxidase deficient cells or peroxidase negative blasts

Members (15):
- Avp (arginine vasopressin)
- Dyrk1b (dual-specificity tyrosine phosphorylation regulated kinase 1b)
- Dyrk2 (dual-specificity tyrosine phosphorylation regulated kinase 2)
- Ecrg4 (ECRG4 augurin precursor)
- Elmod1 (ELMO/CED-12 domain containing 1)
- Fabp1 (fatty acid binding protein 1, liver)
- Ikzf3 (IKAROS family zinc finger 3)
- Itgae (integrin alpha E, epithelial-associated)
- Pdpr (pyruvate dehydrogenase phosphatase regulatory subunit)
- Pkn1 (protein kinase N1)
- Ppm1m (protein phosphatase 1M)
- Ptdss1 (phosphatidylserine synthase 1)
- Rab19 (RAB19, member RAS oncogene family)
- Stx7 (syntaxin 7)
- Xbp1 (X-box binding protein 1)

Exact source: MP:0012361
